LBX2-AS1
Homo sapiens, Enrichr library lncHUB lncRNA Co-Expression

Set type: genes whose expression correlates most with the named gene across public RNA-seq samples
Resource: https://amp.pharm.mssm.edu/lnchub/

Genes (100):
- ADH6 (alcohol dehydrogenase 6 (class V))
- SERPINA4 (serpin family A member 4)
- FAH (fumarylacetoacetate hydrolase)
- SLC26A1 (solute carrier family 26 member 1)
- TACO1 (translational activator of cytochrome c oxidase I)
- PCK2 (phosphoenolpyruvate carboxykinase 2, mitochondrial)
- A1CF (APOBEC1 complementation factor)
- XYLB (xylulokinase)
- ASGR1 (asialoglycoprotein receptor 1)
- TMEM82 (transmembrane protein 82)
- SEPHS2 (selenophosphate synthetase 2)
- NR1H4 (nuclear receptor subfamily 1 group H member 4)
- UPB1 (beta-ureidopropionase 1)
- ABCC6 (ATP binding cassette subfamily C member 6)
- SLC16A13 (solute carrier family 16 member 13)
- PXMP2 (peroxisomal membrane protein 2)
- HAAO (3-hydroxyanthranilate 3,4-dioxygenase)
- PLA2G12B (phospholipase A2 group XIIB)
- SLC27A5 (solute carrier family 27 member 5)
- C12orf43 (chromosome 12 open reading frame 43)
- ABCC2 (ATP binding cassette subfamily C member 2)
- ALB (albumin)
- BPHL (biphenyl hydrolase like)
- F7 (coagulation factor VII)
- MAT1A (methionine adenosyltransferase 1A)
- HYAL1 (hyaluronidase 1)
- SLC25A13 (solute carrier family 25 member 13)
- PECR (peroxisomal trans-2-enoyl-CoA reductase)
- F12 (coagulation factor XII)
- GJB1 (gap junction protein beta 1)
- LBX2 (ladybird homeobox 2)
- FUOM (fucose mutarotase)
- HGD (homogentisate 1,2-dioxygenase)
- GALK1 (galactokinase 1)
- FTCD (formimidoyltransferase cyclodeaminase)
- CGREF1 (cell growth regulator with EF-hand domain 1)
- F2 (coagulation factor II, thrombin)
- SLC2A2 (solute carrier family 2 member 2)
- OXER1 (oxoeicosanoid receptor 1)
- SLC37A4 (solute carrier family 37 member 4)
- NR1I3 (nuclear receptor subfamily 1 group I member 3)
- EHHADH (enoyl-CoA hydratase and 3-hydroxyacyl CoA dehydrogenase)
- AQP9 (aquaporin 9)
- TFR2 (transferrin receptor 2)
- TMEM176B (transmembrane protein 176B)
- PIPOX (pipecolic acid and sarcosine oxidase)
- SCLY (selenocysteine lyase)
- RBP4 (retinol binding protein 4)
- CCL16 (C-C motif chemokine ligand 16)
- SLC67A1 (solute carrier family 67 member 1)
- MST1 (macrophage stimulating 1)
- APOH (apolipoprotein H)
- GCKR (glucokinase regulator)
- KHK (ketohexokinase)
- ZNF511-PRAP1 (ZNF511-PRAP1 readthrough)
- CFHR2 (complement factor H related 2)
- HSD3B7 (hydroxy-delta-5-steroid dehydrogenase, 3 beta- and steroid delta-isomerase 7)
- OAF (out at first homolog)
- CYP27A1 (cytochrome P450 family 27 subfamily A member 1)
- FMO4 (flavin containing dimethylaniline monoxygenase 4)
- TMEM176A (transmembrane protein 176A)
- SERPINC1 (serpin family C member 1)
- TTC31 (tetratricopeptide repeat domain 31)
- ABCG8 (ATP binding cassette subfamily G member 8)
- AMBP (alpha-1-microglobulin/bikunin precursor)
- MLXIPL (MLX interacting protein like)
- CPB2 (carboxypeptidase B2)
- ITIH1 (inter-alpha-trypsin inhibitor heavy chain 1)
- C4BPB (complement component 4 binding protein beta)
- PCYT2 (phosphate cytidylyltransferase 2, ethanolamine)
- DECR2 (2,4-dienoyl-CoA reductase 2)
- ANGPTL3 (angiopoietin like 3)
- SERPINF2 (serpin family F member 2)
- SHMT1 (serine hydroxymethyltransferase 1)
- SERPIND1 (serpin family D member 1)
- FAHD1 (FAH domain containing oxaloacetate decarboxylase 1)
- AGXT (alanine--glyoxylate aminotransferase)
- HAO1 (hydroxyacid oxidase 1)
- EVA1A (eva-1 homolog A, regulator of programmed cell death)
- GAMT (guanidinoacetate N-methyltransferase)
- ACMSD (aminocarboxymuconate semialdehyde decarboxylase)
- CHST13 (carbohydrate sulfotransferase 13)
- APOC4 (apolipoprotein C4)
- SMLR1 (small leucine rich protein 1)
- AGMO (alkylglycerol monooxygenase)
- PRAP1 (proline rich acidic protein 1)
- ACSM2A (acyl-CoA synthetase medium chain family member 2A)
- MTHFS (methenyltetrahydrofolate synthetase)
- ACSM5 (acyl-CoA synthetase medium chain family member 5)
- PROC (protein C, inactivator of coagulation factors Va and VIIIa)
- CPN2 (carboxypeptidase N subunit 2)
- SEC16B (SEC16 homolog B, endoplasmic reticulum export factor)
- GLYCTK (glycerate kinase)
- ABCG5 (ATP binding cassette subfamily G member 5)
- HMGCL (3-hydroxy-3-methylglutaryl-CoA lyase)
- ACBD4 (acyl-CoA binding domain containing 4)
- ANG (angiogenin)
- SARDH (sarcosine dehydrogenase)
- HNF1A (HNF1 homeobox A)
- PLG (plasminogen)
